cellular response to gonadotropin stimulus
Homo sapiens, Harmonizome dataset GO Biological Process Annotations 2025

Any process that results in a change in state or activity of a cell (in terms of movement, secretion, enzyme production, gene expression, etc.) as a result of a gonadotropin stimulus. (Gene Ontology, GO_0071371)

Link: http://amigo.geneontology.org/amigo/term/GO:0071371
Set type: biological process
Association: gene-biological process associations from curated gene annotations
Measurement: association by literature curation

Genes (7):
FSHR, LHCGR, NOTCH1, NSMF, PAX8, SLC5A5, WT1
